Organism: Mus musculus
Source: Enrichr library MGI Mammalian Phenotype Level 4 2024
Set type: genes associated with a phenotype
Resource: http://www.informatics.jax.org/

Genes (9):
Csgalnact1 Cybb Slc35a3 Arsk B3gat3 Arsg Ids Hgsnat Aspn

Gene set: Abnormal Glycosaminoglycan Level MP:0011475
